# hepatopulmonary syndrome

Organism: Mus musculus
Source: Alliance of Genome Resources disease annotations
Evidence codes: IEA electronic annotation

A syndrome characterized by the clinical triad of advanced chronic liver disease, pulmonary vascular dilatations, and reduced arterial oxygenation (HYPOXEMIA) in the absence of intrinsic cardiopulmonary disease. This syndrome is common in the patients with LIVER CIRRHOSIS or portal hypertension (HYPERTENSION, PORTAL).

Associated genes (9):
- Vegfa (vascular endothelial growth factor A): marker via orthology, IEA based on Vegfa (Rno)
- Cxcr2 (C-X-C motif chemokine receptor 2): marker via orthology, IEA based on Cxcr2 (Rno)
- Tnf (tumor necrosis factor): implicated via orthology, IEA based on Tnf (Rno)
- Edn1 (endothelin 1): marker via orthology, IEA based on Edn1 (Rno)
- Hmox1 (heme oxygenase 1): marker via orthology, IEA based on Hmox1 (Rno)
- Cx3cr1 (C-X3-C motif chemokine receptor 1): implicated via orthology, IEA based on Cx3cr1 (Rno)
- Nos3 (nitric oxide synthase 3, endothelial cell): marker via orthology, IEA based on Nos3 (Rno)
- Cx3cl1 (C-X3-C motif chemokine ligand 1): marker via orthology, IEA based on Cx3cl1 (Rno)
- Ednrb (endothelin receptor type B): marker via orthology, IEA based on Ednrb (Rno)

Identifier: DOID:900
Synonyms: hepato pulmonary syndrome; hepato-pulmonary syndromes; hepatopulmonary syndromes
Parent terms: is a syndrome; is a liver disease; is a lung disease
